GO term: mRNA 5'-cap (guanine-N7-)-methyltransferase activity
Species: Bos taurus
Database: Gene Ontology annotations
Description: Catalysis of the reaction: S-adenosyl-L-methionine + G(5')pppR-RNA = S-adenosyl-L-homocysteine + m7G(5')pppR-RNA. m7G(5')pppR-RNA is mRNA containing an N7-methylguanine cap; R may be guanosine or adenosine.
Identifier: GO:0004482
Parent terms: is a N-methyltransferase activity; is a mRNA methyltransferase activity
Aspect: molecular function
Evidence codes: IBA biological aspect of ancestor; IEA electronic annotation

Genes annotated directly (1):
- RNMT (RNA guanine-7 methyltransferase): enables, IEA; IBA
